Organism: Homo sapiens
Source: Harmonizome dataset HMDB Metabolites of Enzymes
Set type: metabolite
Association: protein-metabolite associations by manual literature curation
Measurement: association by literature curation

Genes (34):
APOA1 APOA4 APOA5 APOB APOC3 APOE CD36 CEL CES1 CETP CPT1A CPT1B CPT2 DGAT1 DGAT2 LIPA LIPC LIPE LIPF LIPG LPL MGLL MOGAT1 MOGAT2 MOGAT3
MTTP P4HB PLB1 PNLIP PNLIPRP1 PNLIPRP2 PNPLA3 PNPLA4 SLC27A1

Gene list: TG(24:0/18:3(6Z,9Z,12Z)/20:3n6)
Link: http://www.hmdb.ca/metabolites/HMDB47401
